Organism: Bos taurus
Source: Gene Ontology annotations
Aspect: molecular function
Evidence codes: IBA biological aspect of ancestor; IDA direct assay; IEA electronic annotation

Genes annotated directly (5):
- AQP9 (aquaporin 9): enables, IBA
- SLC14A2 (solute carrier family 14 member 2): enables, IEA; IBA
- SLC14A1 (solute carrier family 14 member 1): enables, IDA PMID:15845882; IEA; IBA
- AQP7 (aquaporin 7): enables, IBA
- AQP3 (aquaporin 3): enables, IBA

GO term: urea transmembrane transporter activity
Enables the transfer of urea from one side of a membrane to the other. Urea is the water soluble compound H2N-CO-NH2.
Identifier: GO:0015204
Parent terms: is a transmembrane transporter activity
Child terms with annotated genes: urea channel activity (1)
